Organism: Homo sapiens
Source: ChEA3 tissue library, all tissues
Content: genes co-expressed with the factor in samples of this tissue

Co-expressed genes (300):
RAP1AP, RP11-57B24.1, RP11-468E2.6, SPRING1, DNAJC14, RP11-320A16.1, RP1-228P16.7, AC005077.7, GPR157, Z83313.1, AC009517.2, RHOQP1, NECAP1P2, MAGEE2, C6orf58, CBLN2, PMS2P7, RHOQP2, RP11-613H2.2, PPP1R14BP2, GRP, TSBP1, TPH2, CYP2D8P, SLC6A4,
CARS2, QRSL1, SUMO2P10, CTXN3, RPSAP74, RPL23AP24, IQCJ, RPL14P3, SLITRK5, PCDHGC4, STMN2, LMNB1, FRMD4A, NRG3, NALF1, SEPTIN11, ILF3, TMEM239, KB-1562D12.2, CTD-2410N18.5, HADHAP1, PDZRN4, PLPPR5, EIF2AK2, GAP43,
TNRC6A, KHSRP, PTCD2, ERCC2, HNRNPA3, RPSAP4, POM121C, CTD-3105H18.14, SFPQ, HNRNPA1P9, SLC17A8, DRD2, GLYATL1P4, TICRR, NR2C2, RPS2P28, SMARCD1, AC025335.1, PTGES3P1, TUBB, CTD-2186M15.1, FOXO3B, SLC6A3, CEP85, CYP4X1,
FNDC9, POM121, HNRNPD, PLAGL2, GALNTL6, RP11-166B2.1, GABRB1, TRAF4, KIFC1, MED30, KIF18B, NSG2, INCENP, MORF4, RP11-193H5.2, ATXN2L, RAB3C, POLR2A, SMARCC1, TOP1, RRAGB, MKI67, TXN2, TMEM121B, FUS,
IRS1, TUBA1C, MLLT11, KIAA0753, SSRP1, GNB1, HNRNPM, PTBP1, KPNB1, SMIM18, CNTN6, ASLP1, TAF15, TCF3, LARP1, YBX2, HNRNPU, HCFC1, HNRNPA2B1, HNRNPL, SF1, SEPTIN12, ATE1OSP, NUP153, HASPIN,
MTA1, TMEM268, HNRNPUL1, SAMD14, LMNB2, PPRC1, BRD2, BTBD8, DNMT1, CNOT1, CTNNA2, PRRC2A, MAP6, CHERP, PRPF8, RP13-88F20.1, YBX1, HNRNPA1P52, AL592183.1, RPSAP19, CRMP1, GNG3, NUCLEOLIN, SRCAP, GUSBP5,
NCAPD2, SCAF4, GTF2I, MYBL2, XXBAC-BPG111L9.8, KHDRBS1, FAM131A, CDC25A, ESPL1, ARID1A, CARM1, LRRN1, TRIM28, EP400, NSD2, EP300, NPAS3, TRRAP, PRPF19, RAB28P5, SF3B3, TTC41P, RP11-700P18.2, TFDP1, TAF5L,
ARHGAP11A, UHRF1, TENT4A, STMN1, SRRM2, SAFB, NUP58, UBTF, RAVER1, POLE, MDC1, U2AF2, TUBA1A, CHD4, NOS1AP, NUP205, WDR82, MCM2, IGF2BP2, CEP89, ANAPC1, MIDN, CPSF7, SPINDOC, RBM15B,
CAD, PROSER1, RIC1, SERBP1, EIF4G1, HNRNPUL2, SRSF1, HIRA, MCM4, LINC02210, RP11-104G3.7, SIN3A, MTMR1, HTT, ANKRD33B, GATAD2A, BCL7A, RPL21P135, SREBF2, BAZ2A, UBFD1, STOX2, MEIS3, MAP2K4, HCCS,
KCND2, MCM3AP, CCNF, RCC2, SF3A1, GLYR1, MYRIP, CA13, RP5-878I13.1, PABPC1, HNRNPAB, DAZAP1, RFWD3, GSTT2, CNOT3, ZBTB12, ACIN1, H2AX, USP7, GTF3C4, HNRNPK, ZNF777, VMO1, PLCG1, IRF4,
GRIP1, ZNF182, GPRIN1, AC073333.1, GPR37, SLC7A1, ZMIZ1, GCN1, ZNF697, GSK3A, RTL8B, KDM1A, WDR33, UBA1, NUP188, SNRNP200, IPO5, NUP210, NCAPG2, G3BP2, SDR42E2, MEPCE, NAP1L3, DLST, GDF9,
UBTD2, MED14, TET3, BOD1, HMGN1, ZNF507, DHFR, HDGF, PLPPR3, SIRT1, EEF1A1P33, CDH24, UBE2E1, CELF4, EIF3A, PAK5, GOLGA8B, WBP11, TMEM178B, MTA2, FOXM1, FSCN1, PARP1, KIF26B, DNAAF9

Transcription factor: CHAMP1 (chromosome alignment maintaining phosphoprotein 1)
